# TCF4

Organism: Homo sapiens
Source: Harmonizome dataset MotifMap Predicted Transcription Factor Targets
Set type: transcription factor
Association: target gene-transcription factor associations predicted using known transcription factor binding site motifs
Measurement: association by computational motif search

transcription factor 4. This gene encodes transcription factor 4, a basic helix-loop-helix transcription factor. The encoded protein recognizes an Ephrussi-box ('E-box') binding site ('CANNTG') - a motif first identified in immunoglobulin enhancers. This gene is broadly expressed, and may play an important role in nervous system development. Defects in this gene are a cause of Pitt-Hopkins syndrome. Multiple alternatively spliced transcript variants that encode different proteins have been described. [provided by RefSeq, Aug 2011] (NCBI Entrez Gene Database, 6925)

Genes (553):
ZNF296, SNORC, RNF216-IT1, ALDH1B1, ANXA10, MIR605, BRS3, STK25, LRRN3, MRPL46, SCEL, OSGEPL1, IFRD1, CNTLN, MIR769, MYO5A, TRAF3IP2, RGS10, IL18RAP, CTNNA2, ZFAND6, BABAM2, EIF3B, FOXQ1, TRMO,
TSC1, MIR1231, ATP2C1, FBXO40, DYNLL1, EGR4, ZFP91-CNTF, THSD7B, SLC25A42, ST3GAL3, SMCO4, DEFA5, SPATA6L, PCDHB6, KNOP1, DENND1B, INO80, ARHGAP28, EPB41L3, ATP13A3, ACAP3, COL13A1, RGS6, KIAA1671, ADAMTS17,
PIR-FIGF, STK32A, TMED3, TBX6, COPS7B, TBC1D16, ATG10, CACNA1G, PPP1R42, YAP1, TMEM79, DVL3, PTPRO, F3, CPED1, IRF2BPL, MIR4437, WWP1, LINC00469, CFAP65, H1-8, PARP8, EYA2, MYO9A, ZBED5,
FBXW9, EFHC1, MPPE1, MLLT10, EIF4G3, MCOLN3, COL11A2, PCSK9, CIDECP1, FYB2, IRX4, SST, KRTAP10-3, TF, TTC3, GUCY2C, RGS20, LOC284648, TENT4A, VEGFD, FKBP1A, OAS1, EDDM3B, MIR298, HOXC13,
MYO1A, EML4, YPEL5, MIR1265, TAPBPL, CCDC102B, LRRC43, TMEM178A, PRKACA, PIEZO2, NRG1, ST6GALNAC3, BOC, NT5DC1, IGHD, CEP63, FSCN1, OR10A2, TPP2, NAPG, RNF145, SMAD3, BCR, MGST3, PLK2,
SRRM3, BTBD16, VSTM2L, MCM9, MIR4266, ATP5F1A, IQUB, SFI1, FRY, VPS37A, SLC17A6, TSGA10, C11orf65, MIR4681, ADAM17, MIR2114, ZDHHC5, RIMS1, NEFL, DAPP1, LYPLA1, PAM, DDB1, EML1, AK9,
TRA, FSTL1, ARHGEF19, FRMD6, SNORD74, NKX2-8, LFNG, CHD9, MIR718, LINC00917, IFIT3, TRAC, RAB2B, AFP, ASNS, DSCAM, ARHGAP21, HDAC9, RAD17, FCRL2, NUAK1, STPG4, SGMS1, ZNF449, UTP14A,
DNAJC7, MIR2278, DBIL5P, DEFB133, PGAM2, R3HDM2, EPHA1, DUSP11, DDB2, OR2AG1, AMDHD2, MTUS1, WFDC10B, OR10X1, ANKRD9, DCAF8, MT-TA, BZW2, MIR2110, MYRIP, HLA-DRA, KCNAB3, DDHD1, GNG11, OXA1L,
DHRS11, CCDC120, SLITRK5, CPNE2, RGS8, COLEC12, TRAK1, CACNA1I, C9orf153, TCF21, OR1S2, SERPINA6, PRR15L, KRTAP26-1, ANK3, WWC2, HABP2, PAX4, PLPP3, LRRC8D, SCP2D1, MINDY1, DNAJB5, LINC01620, CEP126,
FTO, QPCT, CACNB2, LINC00327, LRRC10, NHSL1, SSTR4, PLXNA2, PRPS2, MAGEB1, SLC47A1, IKBKE, KRTAP22-1, ITGB6, IGFBP7, TBATA, MIR3184, FBXO39, KCNQ1DN, SETDB2, ABHD2, WFDC9, EMSY, EIF2D, AFF2,
B4GALT4, RUNDC1, MLXIP, LINC02694, ITPRIP, MIR676, UIMC1, KRTAP3-3, TMEM97, ZKSCAN8P1, FAM215A, SCARNA20, BID, MRM3, CATSPERE, ENTREP1, PCDH19, RNASE12, OR1S1, MDN1, MIRLET7F2, PKIG, ST18, CLCN3, SERPINB1,
TYMS, KLHL35, VAMP3, COL18A1, DEFB110, NFKB1, PLP1, TMEM47, FPGT-TNNI3K, ZNF496, CALCOCO2, TTC39C, COL6A3, AGAP2, PTTG2, TTC8, CKAP4, UBXN10, PPFIBP2, RASEF, DGKH, PLPPR1, SRP9, TUT4, ALDH18A1,
RPE65, MIR3975, S1PR2, IGSF23, MANF, BMPR2, DOCK10, CCDC149, PIP5K1B, CLIC6, MMAB, FN1, SRGAP2B, OR9G9, XRCC6P5, TRPC3, PHTF1, CHRNA7, ERBB3, FGF5, TSHZ2, TCAF1, ATP6V0A1, SNORA36A, SLC4A8,
CASP8, DERL1, ACOX2, KRT37, PCBD2, CD63, CHRM5, DGAT2, TMEM239, ANKRD6, MIR1322, IMPDH1, SLC37A3, PPHLN1, MCF2L2, LOC730101, WNK1, NAA11, INAVA, COL6A6, NEIL3, AKIRIN1, KCP, PCAT1, MNX1,
OTOP2, DPYD, TMED8, SERINC3, MIR410, POR, CYTH1, CCNB1, LINC01600, TBX4, C2CD5, HSD11B1, ANKRD45, IFT27, MIR383, ARL8A, PGRMC1, MIR3196, VPS72, FOLR1, UQCRFS1, CCDC172, KLHL29, LOC100652824, LINC00160,
PPP3CC, MIR934, RHOH, GSK3A, KNG1, WFDC10A, LINC00507, MIR580, COLEC10, RUSC1-AS1, IDH3A, COA4, OSR2, NTRK3, HMGA2, G6PC2, GALC, PKNOX2, OR4D6, MPIG6B, RBL2, FRMPD1, MBD2, UCHL3, ARHGAP27,
CUL5, KRT81, VCAN, TMEM50A, MIR138-1, PRAME, RPP38-DT, ADGRG1, LANCL3, LOC100288123, MIR554, FPGT, SERPIND1, FRAS1, TOM1L2, MIR4783, COA1, TBL1XR1, SULT1A2, ZFP91, PPM1F, HADH, FOSL2, LY75, RSU1,
TCAM1P, VPS8, ARHGAP15, TTC39B, TMEFF2, SLC12A1, ZBTB44, CAB39L, HLA-DQB1, PRR16, TTC7A, BTBD10, SNRPN, BCOR, RIMKLA, KPLCE, CHRM2, ZNF12, GJA10, SPOP, CPS1, MTR, GRIK1-AS2, PLCXD3, ZBTB40,
RFC4, RAPGEF4, MBNL2, ADD2, LOC100130964, KDM1B, C3P1, FAM3C, LGALS4, RCAN3, ARR3, NAPSA, SNORA25, PROM2, KLHL6, PPP2R2D, AMER2, PRSS56, KCNJ14, RFX7, NDUFV1, MRPS27, SNORD114-7, ZBTB10, CELF6,
PDE6D, SYNE2, HERPUD1, TBC1D22A, PTCH1, NRBP1, GFM2, COPS2, RUNX1T1, APOBR, EPC1, LOC254896, UNC79, PSPC1, GCDH, SCML2, BICD2, ZNF366, XRCC5, IGDCC4, FANCM, SHARPIN, KANK1, PROX2, ROBO2,
PRLHR, FAM171A1, MED31, MTHFD2L, PLLP, LEPROTL1, ARHGAP10, OR10A7, EBF2, UBAP1, R3HCC1, LYG1, IL20RB, IL31RA, MT3, OR5AP2, NT5C1B-RDH14, GEN1, ABCA13, CIB3, YRDC, REC8, LOC100507443, MIR3618, RNF213,
GNGT1, PIM1, DCP1B, DNMT3A, MIR622, MIR935, SFTPC, CHSY3, ETNK1, MRTFB, CYBRD1, CDX1, EIF2B5, FAM149A, SOX10, MIR618, SMCO3, KCNN1, SLC12A4, MIR642B, PAX7, CHD2, RNF217, SAXO4, SERTAD4,
EPN2-IT1, SKIC3, P4HTM
